Organism: Xenopus tropicalis
Source: Gene Ontology annotations
Aspect: molecular function
Evidence codes: IBA biological aspect of ancestor; IEA electronic annotation

Genes annotated directly (2):
- dedd2 (death effector domain containing 2): enables, IBA
- grin3b: enables, IBA

Genes annotated directly: enables, IEA (4):
grm5 grm1 grm2 grm3

Further genes annotated to more specific terms (22):
grid1 gria2 gria1 gria3 grik5 grin2d gria4 grm8l grin3a grin2c grik4 grik3 grm7 grm8 grin1 grik1 grik5l grm4 grin2b grid2 grin2a grik2

GO term: glutamate receptor activity
Combining with glutamate and transmitting the signal from one side of the membrane to the other to initiate a change in cell activity.
Identifier: GO:0008066
Parent terms: is a transmembrane signaling receptor activity
Child terms with annotated genes: glutamate-gated receptor activity (20); G protein-coupled glutamate receptor activity (7)
